Set: Anaplastic astrocytoma
Species: Homo sapiens
Database: Enrichr library Rare Diseases AutoRIF Gene Lists
Set type: genes associated with a disease
Resource: https://amp.pharm.mssm.edu/geneshot/

Genes (102):
- ABCG2 (ATP binding cassette subfamily G member 2 (JR blood group))
- AKT1 (AKT serine/threonine kinase 1)
- ANG (angiogenin)
- ARC (activity regulated cytoskeleton associated protein)
- ASL (argininosuccinate lyase)
- ATM (ATM serine/threonine kinase)
- ATRX (ATRX chromatin remodeler)
- BAD (BCL2 associated agonist of cell death)
- BAX (BCL2 associated X, apoptosis regulator)
- BCL2 (BCL2 apoptosis regulator)
- BECN1 (beclin 1)
- BIRC5 (baculoviral IAP repeat containing 5)
- BRAF (B-Raf proto-oncogene, serine/threonine kinase)
- C6 (complement C6)
- CA2 (carbonic anhydrase 2)
- CASP3 (caspase 3)
- CASP8 (caspase 8)
- CCK (cholecystokinin)
- CCL2 (C-C motif chemokine ligand 2)
- CD34 (CD34 molecule)
- CD4 (CD4 molecule)
- CD44 (CD44 molecule (IN blood group))
- CD68 (CD68 molecule)
- CDK4 (cyclin dependent kinase 4)
- CDK6 (cyclin dependent kinase 6)
- CDKN1A (cyclin dependent kinase inhibitor 1A)
- CDKN2A (cyclin dependent kinase inhibitor 2A)
- CHI3L1 (chitinase 3 like 1)
- CXCL12 (C-X-C motif chemokine ligand 12)
- CXCR4 (C-X-C motif chemokine receptor 4)
- EGF (epidermal growth factor)
- EGFR (epidermal growth factor receptor)
- ERBB2 (erb-b2 receptor tyrosine kinase 2)
- EZH2 (enhancer of zeste 2 polycomb repressive complex 2 subunit)
- FAS (Fas cell surface death receptor)
- FGF2 (fibroblast growth factor 2)
- FGFR1 (fibroblast growth factor receptor 1)
- GAN (gigaxonin)
- GFAP (glial fibrillary acidic protein)
- GLI1 (GLI family zinc finger 1)
- GSC (goosecoid homeobox)
- GSK3B (glycogen synthase kinase 3 beta)
- H2AX (H2A.X variant histone)
- H3-3A (H3.3 histone A)
- HGF (hepatocyte growth factor)
- HIF1A (hypoxia inducible factor 1 subunit alpha)
- HP (haptoglobin)
- IDH1 (isocitrate dehydrogenase (NADP(+)) 1)
- IDH2 (isocitrate dehydrogenase (NADP(+)) 2)
- IL13 (interleukin 13)
- IL6 (interleukin 6)
- KIAA1549 (KIAA1549)
- KIT (KIT proto-oncogene, receptor tyrosine kinase)
- KRAS (KRas proto-oncogene, GTPase)
- MAPK1 (mitogen-activated protein kinase 1)
- MDM2 (MDM2 proto-oncogene)
- MGMT (O-6-methylguanine-DNA methyltransferase)
- MKI67 (marker of proliferation Ki-67)
- MMP2 (matrix metallopeptidase 2)
- MMP9 (matrix metallopeptidase 9)
- MMUT (methylmalonyl-CoA mutase)
- MSC (musculin)
- MTOR (mechanistic target of rapamycin kinase)
- MYC (MYC proto-oncogene, bHLH transcription factor)
- NANOG (Nanog homeobox)
- NF1 (neurofibromin 1)
- NOTCH1 (notch receptor 1)
- NPS (neuropeptide S)
- NSF (N-ethylmaleimide sensitive factor, vesicle fusing ATPase)
- OLIG2 (oligodendrocyte transcription factor 2)
- PARP1 (poly(ADP-ribose) polymerase 1)
- PCNA (proliferating cell nuclear antigen)
- PDCD1 (programmed cell death 1)
- PDGFRA (platelet derived growth factor receptor alpha)
- PIK3CA (phosphatidylinositol-4,5-bisphosphate 3-kinase catalytic subunit alpha)
- POLE (DNA polymerase epsilon, catalytic subunit)
- POR (cytochrome p450 oxidoreductase)
- PROM1 (prominin 1)
- PTEN (phosphatase and tensin homolog)
- PTGS2 (prostaglandin-endoperoxide synthase 2)
- RAC1 (Rac family small GTPase 1)
- REN (renin)
- RHO (rhodopsin)
- RHOA (ras homolog family member A)
- SHH (sonic hedgehog signaling molecule)
- SMAD2 (SMAD family member 2)
- SOX2 (SRY-box transcription factor 2)
- SRC (SRC proto-oncogene, non-receptor tyrosine kinase)
- SRI (sorcin)
- STAT3 (signal transducer and activator of transcription 3)
- TCF3 (transcription factor 3)
- TERT (telomerase reverse transcriptase)
- TF (transferrin)
- TGFB1 (transforming growth factor beta 1)
- TNF (tumor necrosis factor)
- TP53 (tumor protein p53)
- TSC1 (TSC complex subunit 1)
- TSC2 (TSC complex subunit 2)
- TSPO (translocator protein)
- VEGFA (vascular endothelial growth factor A)
- XIAP (X-linked inhibitor of apoptosis)
- ZEB1 (zinc finger E-box binding homeobox 1)
